Organism: Homo sapiens
Source: Harmonizome dataset GO Molecular Function Annotations
Set type: molecular function
Association: gene-molecular function associations from curated gene annotations
Measurement: association by literature curation

Genes (8):
- NAA10 (N-alpha-acetyltransferase 10, NatA catalytic subunit)
- NAA11 (N-alpha-acetyltransferase 11, NatA catalytic subunit)
- NAA16 (N-alpha-acetyltransferase 16, NatA auxiliary subunit)
- NAA20 (N-alpha-acetyltransferase 20, NatB catalytic subunit)
- NAA30 (N-alpha-acetyltransferase 30, NatC catalytic subunit)
- NAA50 (N-alpha-acetyltransferase 50, NatE catalytic subunit)
- NAA60 (N-alpha-acetyltransferase 60, NatF catalytic subunit)
- NAT16 (N-acetyltransferase 16 (putative))

Gene list: peptide alpha-n-acetyltransferase activity
Catalysis of the reaction: acetyl-CoA + peptide = CoA + N-alpha-acetylpeptide. This reaction is the acetylation of the N-terminal amino acid residue of a peptide or protein. (Gene Ontology, GO_0004596)
Link: http://amigo.geneontology.org/amigo/term/GO:0004596
